microRNA set: CD37
Species: Homo sapiens
Database: miEAA, miRTarBase mature

microRNAs (1):
- hsa-miR-335-5p
